Organism: Bradyrhizobium diazoefficiens USDA 110
Source: iModulonDB, dataset modulome
Method: independent component analysis of an RNA expression compendium
Expression variance explained: 0.42%

Member genes:
- bll5528
- bsr1966
- bll0046
- bll6516
- bll6405
- bsr1607
- blr3553
- bsr2110
- blr6969
- blr3479
- blr0474
- bll0052
- bsr3155
- bll5198
- bll0976
- bsr4619
- bsr4694

iModulon: Unchar-20 iModulon
Regulator: Unchar
Function: Unknown
Category: Uncharacterized
